# MAFK (MAF bZIP transcription factor K)

Organism: Homo sapiens
Source: ChEA3 tissue library, innate immunity
Content: genes co-expressed with the factor in samples of this tissue

Co-expressed genes (300):
CEBPB, MAP2K3, DVL1, RIOX1, IER3, TLNRD1, MMP19, RABGEF1, PLEKHM2, YRDC, PLK3, TNIP2, PRKAG2, SNX9, ZFYVE28, PPIF, AMPD3, PIM3, EMD, STX4, ZNF598, NFKBIB, HGS, ETS2, PLAUR,
SLCO4A1, TPRA1, RAB35, SRC, MED15, RHEB, ARL8A, FOSL1, METRNL, ZNF787, PNP, MAFG, ZNF513, GLA, REXO1, ADRM1, IRAK2, SMOX, PHRF1, STK40, TICAM1, MNMIP1, MAPK13, KLHL21, INSIG1,
PLEKHM1, SPHK1, GMEB2, PHLDA2, TRMT5, CXCL2, ELL2, CRLF1, CEP170B, SERPINB2, SMIM3, NINJ1, AP5Z1, EIF1B, ARL8B, PDGFB, FKRP, SQSTM1, PPP2R2D, KCMF1, WTAP, STX3, DOT1L, TGIF1, RP11-465B22.3,
CHMP4B, FAM107B, SDF4, CTDP1, OSGIN1, E2F6, SERPINB8, COQ10B, PBX4, TJAP1, USP12, WI2-1896O14.1, FBXL12, GAK, CC2D1B, MSANTD3, ANKLE2, RUSC2, SLC43A3, DHX34, CHST7, AC010980.2, ATF3, SBNO2, RNF185,
MOB2, IKBKG, CCL3, SMS, TOM1, ELL, ICAM1, ACSL5, RP11-456P18.2, ADORA2A, TTC4, NFKB2, RGCC, ATG4D, NRIP3, ABCD1, SACK1G, CXCL3, FNIP2, TJP2, SLC25A33, CANT1, KMO, MAPKAPK2, DNAJB5,
EFHD2, BCL7B, MAP7D1, VPS37C, BTBD19, SLC10A3, SIRT7, CXCL8, UBAP1, E4F1, COXFA4L3, SLC39A13, SCARF1, HLX, BAG3, SPNS1, PTGR1, SBK3, SAV1, TNFRSF1B, TEPSIN, AGAP3, IRAK1, C8orf76, GCLM,
NFE2L2, MSC, FIZ1, GPAT4, MEPCE, VAV1, IL6R, EPOP, IL4R, FTL, PIK3R5, PPP3CC, DYRK3, SPATA2, EHD1, SPMIP3, NCS1, RALA, ZC3H12A, HPS6, PIM1, INPP1, ZNF746, RRP1, UPP1,
SLC25A34, ZNF335, ETF1, CAPN15, SERTAD1, ANXA5, PDE4DIP, GSDME, TESK1, AIFM2, SAP30BP, LONRF3, TMEM259, SEPTIN9, GNPTG, RP11-443P15.2, FBRS, BANP, EIF1, SEMA6B, TP53BP2, SLC52A2, ARFGAP3, SCAF1, BCAR3,
RUNX1, R3HDM4, MAFF, LIF, KCNN4, SMAD7, SRXN1, LACTB, UBE2J2, PHF1, ABCC1, PPP1R12C, ATAD3B, MAD2L1BP, AGAP6, RELB, PDE4A, LRP12, WBP2, INF2, PPTC7, FERMT3, ARHGDIA, YBX3, FLCN,
KEAP1, N4BP3, UXS1, EML3, KANK1, GPR137B, KLF16, MB21D2, ZNF646, ST3GAL4, TNFRSF12A, CSF2, NFKBIA, MROH1, ST3GAL6, PPRC1, NPLOC4, ZNF316, TMEM115, RELA, LITAF, MLLT6, ZBTB22, IPPK, ATXN7L2,
ABHD16B, TRAF3, NPC1, C2orf76, RILPL2, ZSWIM8, ATP6V1H, F3, LMF2, HSF1, BCL3, MUL1, CCL4, TMEM185B, TDP2, SQOR, JARID2, TNF, SNX8, SDC4, MICALL1, TRIP10, RP11-419C5.2, EMP3, SLC2A6,
SGPP2, ZSCAN5A, JUNB, STARD8, MRGBP, SOD2, TNFAIP8, USP36, FLVCR2, CH507-9B2.9, LCP2, THBD, CLASRP, MYO9B, LIN37, ATOSB, MOB3C, OGFR, DTX2, UBE2D1, CHFR, CPTP, CLDN14, DNAJC25-GNG10, RP1-47A17.1
